Organism: Danio rerio
Source: FishEnrichr library GO Biological Process GeneRIF Predicted zscore
Set type: genes predicted for the term from their co-expression with genes already linked to it

Genes (74):
havcr1, zap70, anxa3a, osr1, pmaip1, rap1b, ntn5, pappa2, stat5a, ctsk, gadd45aa, jag1b, ano1a, runx2b, cfl1l, ar, upk3b, lum, grna, ifi30a, mmp14a, hmgcs1, erbb3a, tp63, cldnb,
runx3, rbp7a, optn, klf2b, scinla, lyn, pvalb7, foxi3a, dlx3b, atp1a1a.2, ptgdsb.1, foxq1a, foxq1b, gcm2, lrrk2, rgs2, dntt, sting1, ponzr1, slc12a10.2, cd2ap, cxcl11.1, ptgs2a, gja1b, itpr3,
aqp3a, tlr20.2, npc1, rbp4, tgfb1b, rpl3, entpd1, pax1b, clcn2c, acvrl1, mpeg1.1, slc26a2, rac2, tnfrsf1a, gata3, spi1b, mlc1, grhl1, cxcl11.8, irf8, mmp2, twist3, jupa, csnk1da

Gene set: activation of immune response (GO:0002253)
